Gene list: PMC7372973 F3
Species: Homo sapiens
Database: Enrichr library PFOCR Pathways 2023
Study: PMC7372973
Set type: genes read from a pathway figure of a published paper
Resource: https://pfocr.wikipathways.org/

Genes (13):
IFNG, IL13, IL2, IL6, JAK1, JAK2, JAK3, STAT1, STAT3, STAT4, STAT5A, STAT5B, TYK2
